HP_BULBAR_SIGNS
Homo sapiens, MSigDB 2026.2.Hs, Human Phenotype Ontology

Bulbar signs

Exact source: HP:0002483

Members (58):
ACTA1, ALS2, ARSA, ATP13A2, ATP1A2, ATP1A3, ATXN1, CACNA1A, CHCHD10, ERLIN1, FIG4, FUS, GBA1, GFAP, GNE, GSN, KBTBD13, KLHL41, MATR3, MT-ATP6, MT-ND1, MT-ND2, MT-ND3, MT-ND4, MT-ND5,
MT-ND6, MT-TK, MT-TL1, MT-TL2, MT-TV, MT-TW, MYPN, NEB, NEK1, PLA2G6, PLAA, PSAP, PTPMT1, REEP1, RHOBTB2, RYR1, SCN2A, SIGMAR1, SLC1A3, SLC2A1, SLC39A14, SORD, SPG11, SPTLC1, SPTLC2,
SYNE1, TARDBP, TFG, TPM2, TPM3, TRMT2B, UBQLN2, VAPB
